# THIOPENTAL

Organism: Homo sapiens
Source: Harmonizome dataset DGIdb Drug Targets 2026
Set type: drug
Association: protein-drug associations by data aggregation and curation
Measurement: association by data aggregation

A barbiturate, the structure of which is that of 2-thiobarbituric acid substituted at C-5 by ethyl and sec-pentyl groups. (Chemical Entities of Biological Interest Ontology, CHEBI_102166)

Genes (11):
- GRIK2 (glutamate ionotropic receptor kainate type subunit 2)
- GRIA2 (glutamate ionotropic receptor AMPA type subunit 2)
- CHRNA4 (cholinergic receptor nicotinic alpha 4 subunit)
- CHRNA7 (cholinergic receptor nicotinic alpha 7 subunit)
- FAAH (fatty acid amide hydrolase)
- GABRA4 (gamma-aminobutyric acid type A receptor subunit alpha4)
- GABRA6 (gamma-aminobutyric acid type A receptor subunit alpha6)
- GABRA3 (gamma-aminobutyric acid type A receptor subunit alpha3)
- GABRA2 (gamma-aminobutyric acid type A receptor subunit alpha2)
- GABRA5 (gamma-aminobutyric acid type A receptor subunit alpha5)
- GABRA1 (gamma-aminobutyric acid type A receptor subunit alpha1)

Link: https://dgidb.org/results?searchType=drug&searchTerms=THIOPENTAL
